Organism: Homo sapiens
Source: Human Phenotype Ontology gene annotations

Genes with this phenotype in their diseases (1):
- FAH (fumarylacetoacetate hydrolase): tyrosinemia type I (OMIM:276700)

Phenotype: Episodic peripheral neuropathy
Identifier: HP:0006949
Parent terms: is a Peripheral neuropathy
